Organism: Homo sapiens
Source: GenCC gene-disease validity submissions

Genes (1):
- GPAA1 (glycosylphosphatidylinositol anchor attachment 1): definitive (autosomal recessive, ClinGen) PMID:11483512 PMID:29100095; strong (autosomal recessive, Labcorp Genetics (formerly Invitae)) PMID:29100095; supportive (autosomal recessive, Orphanet) PMID:29100095; strong (autosomal recessive, G2P) PMID:29100095; 1 more

Disease: glycosylphosphatidylinositol biosynthesis defect 15
Identifier: MONDO:0060627
